Phenotype: non-Weberian precaudal vertebra
Species: Danio rerio
Database: ZFIN single-gene phenotypes, by affected structure or process
Description: Precaudal vertebra that is not a Weberian vertebra.  Vertebra 5 through 14.
Identifier: ZFA:0001582
Synonyms: non-Weberian precaudal vertebrae
Parent terms: is a precaudal vertebra
Child terms with annotated genes: rib (9); parapophysis (3); vertebra 6 (1); vertebra 7 (2); vertebra 8 (2); vertebra 9 (1); vertebra 10 (1); vertebra 11 (1)
Aspect: zebrafish anatomy

Genes whose perturbation gives this phenotype (1):
- slc39a8 (solute carrier family 39 member 8): (malformed) slc39a8<stl583/stl583> (AB) ZDB-PUB-181012-5; (increased curvature) slc39a8<stl583/stl583> (AB) ZDB-PUB-181012-5

Further genes annotated to more specific terms (14):
- nkx3-2 (NK3 homeobox 2)
- plod2 (procollagen-lysine, 2-oxoglutarate 5-dioxygenase 2)
- sp7 (Sp7 transcription factor)
- gja1b (gap junction protein alpha 1b)
- scxa (scleraxis bHLH transcription factor a)
- rabl3 (RAB, member of RAS oncogene family-like 3)
- hoxb6a (homeobox B6a)
- efemp1 (EGF-like fibulin extracellular matrix protein 1)
- abcc6a (ATP binding cassette subfamily C member 6a)
- rspo2 (R-spondin 2)
- chd7 (chromodomain helicase DNA binding protein 7)
- bmp2a (bone morphogenetic protein 2a)
- col1a1a (collagen, type I, alpha 1a)
- hoxb5a (homeobox B5a)
